PLEKHG4 (Homo sapiens): relations recorded in curated interaction databases

PLEKHG4 interacts with A1CF (IntAct/BioGRID) [PMID 32296183]; AAMDC (BioGRID) [PMID 32203420]; ABHD17A (BioGRID) [PMID 33961781]; AKAP8L (BioGRID) [PMID 32203420]; APEX1 (BioGRID) [PMID 28986522]; ARF1 (IntAct/BioGRID) [PMID 32203420]; ARHGEF5 (IntAct/BioGRID) [PMID 32296183]; ARMC7 (IntAct/BioGRID) [PMID 32296183]; BEX2 (IntAct/BioGRID) [PMID 32296183]; BGN (IntAct) [PMID 32814053]; BSND (BioGRID) [PMID 33961781]; BTN2A1 (BioGRID) [PMID 26186194]; CASP6 (IntAct) [PMID 32814053]; CCDC120 (IntAct/BioGRID) [PMID 32296183]; CCDC187 (BioGRID) [PMID 32296183]; CCT8L2 (BioGRID) [PMID 33961781]; CD6 (BioGRID) [PMID 33961781]; CDC42 (IntAct/BioGRID) [PMID 21311754, 31871319, 32203420]; CDKN2C (IntAct/BioGRID) [PMID 32296183]; CHIC2 (IntAct/BioGRID) [PMID 32296183]; COIL (IntAct/BioGRID) [PMID 16713569]; COQ8A (IntAct) [PMID 32814053]; CXCR4 (BioGRID) [PMID 33961781]; D2HGDH (BioGRID) [PMID 33961781]; DCUN1D5 (IntAct/BioGRID) [PMID 32296183].
PLEKHG4 interacts with DDX39A (IntAct/BioGRID) [PMID 32203420]; DHFR (BioGRID) [PMID 33961781]; DOCK5 (IntAct/BioGRID) [PMID 28514442, 33961781]; DPPA3 (IntAct/BioGRID) [PMID 32296183]; DTX2 (IntAct/BioGRID) [PMID 32296183]; DUSP13A (BioGRID) [PMID 32296183]; DUSP13B (IntAct/BioGRID) [PMID 32296183]; EEF1AKMT3 (BioGRID) [PMID 33961781]; EFNB1 (BioGRID) [PMID 33961781]; EFNB2 (IntAct/BioGRID) [PMID 26186194, 28514442, 33961781]; ERN1 (IntAct) [PMID 32814053]; FAM161A (IntAct/BioGRID) [PMID 32296183]; FAM167A (IntAct/BioGRID) [PMID 28514442, 33961781]; FANCI (IntAct/BioGRID) [PMID 32203420]; FAXC (BioGRID) [PMID 33961781]; FGD2 (IntAct/BioGRID) [PMID 32296183]; FGF14 (BioGRID) [PMID 33961781]; FKBP1A (IntAct) [PMID 32814053]; FOXF2 (BioGRID) [PMID 33961781]; FOXG1 (IntAct/BioGRID) [PMID 25609649]; FPR1 (BioGRID) [PMID 33961781]; GAR1 (BioGRID) [PMID 32203420]; GATA3 (IntAct/BioGRID) [PMID 32296183]; GCM2 (IntAct/BioGRID) [PMID 32296183]; GCN1 (IntAct/BioGRID) [PMID 32203420].
PLEKHG4 interacts with GPR182 (BioGRID) [PMID 33961781]; GRN (IntAct) [PMID 32814053]; GSTZ1 (IntAct/BioGRID) [PMID 32296183]; HADHB (IntAct/BioGRID) [PMID 32203420]; HCK (IntAct/BioGRID) [PMID 32296183]; HOXB9 (IntAct/BioGRID) [PMID 32296183]; HOXC8 (IntAct/BioGRID) [PMID 32296183]; HSPA12A (BioGRID) [PMID 33961781]; HSPA12B (BioGRID) [PMID 33961781]; HSPA2 (IntAct) [PMID 32814053]; HSPA4L (IntAct/BioGRID) [PMID 32203420]; HSPB1 (IntAct) [PMID 32814053]; HSPB8 (BioGRID) [PMID 33961781]; INF2 (BioGRID) [PMID 33961781]; ISCA2 (BioGRID) [PMID 33961781]; KIF1B (IntAct) [PMID 32814053]; KLF11 (IntAct) [PMID 32814053]; KRT3 (IntAct/BioGRID) [PMID 32296183]; KRT75 (IntAct/BioGRID) [PMID 32296183]; LAMP2 (IntAct) [PMID 32814053]; LINC02870 (BioGRID) [PMID 33961781]; LURAP1 (BioGRID) [PMID 33961781]; MALSU1 (IntAct/BioGRID) [PMID 32296183]; MATR3 (IntAct/BioGRID) [PMID 32296183]; MDFI (IntAct/BioGRID) [PMID 25416956].
PLEKHG4 interacts with METAP1 (IntAct/BioGRID) [PMID 32296183]; MRPS26 (BioGRID) [PMID 32203420]; MSRB3 (IntAct/BioGRID) [PMID 32296183]; MTA1 (IntAct/BioGRID) [PMID 32296183]; MYC (BioGRID) [PMID 29467282]; MYEF2 (IntAct/BioGRID) [PMID 32296183]; MYOZ1 (IntAct/BioGRID) [PMID 32296183]; NAA11 (BioGRID) [PMID 33961781]; NATD1 (IntAct/BioGRID) [PMID 32296183]; NHERF2 (IntAct/BioGRID) [PMID 32203420]; NPAS1 (BioGRID) [PMID 33961781]; NPRL2 (BioGRID) [PMID 33961781]; NPTN (BioGRID) [PMID 33961781]; NUP210P1 (BioGRID) [PMID 33961781]; OTX1 (IntAct/BioGRID) [PMID 32296183]; P2RY10 (BioGRID) [PMID 33961781]; P2RY8 (BioGRID) [PMID 26186194]; PFKFB1 (IntAct/BioGRID) [PMID 32296183]; PIAS4 (BioGRID) [PMID 33961781]; PKP2 (IntAct/BioGRID) [PMID 32296183]; PLEKHG6 (IntAct/BioGRID) [PMID 32203420]; PLEKHG7 (BioGRID) [PMID 33961781]; PRG2 (BioGRID) [PMID 26186194]; PRPF18 (IntAct/BioGRID) [PMID 32296183]; PRPF31 (IntAct/BioGRID) [PMID 32296183].
PLEKHG4 interacts with PRPS1 (IntAct) [PMID 32814053]; PSMB1 (IntAct/BioGRID) [PMID 32296183]; PTGER3 (IntAct/BioGRID) [PMID 26186194, 28514442, 33961781]; RAC1 (BioGRID) [PMID 31871319]; RAC2 (BioGRID) [PMID 31871319]; RAC3 (BioGRID) [PMID 31871319]; RBFOX2 (IntAct/BioGRID) [PMID 32203420]; RBM39 (IntAct/BioGRID) [PMID 32203420]; RHOA (BioGRID) [PMID 32203420]; RIN1 (IntAct/BioGRID) [PMID 32296183]; RPL22L1 (BioGRID) [PMID 32203420]; RPN1 (IntAct/BioGRID) [PMID 32203420]; RPS29 (BioGRID) [PMID 32203420]; RUVBL1 (BioGRID) [PMID 32203420]; SAXO1 (IntAct/BioGRID) [PMID 32296183]; SAXO4 (IntAct/BioGRID) [PMID 32296183]; SENP3 (BioGRID) [PMID 33961781]; SEPTIN7 (IntAct/BioGRID) [PMID 32203420]; SETD5 (IntAct/BioGRID) [PMID 32296183]; SF3A1 (IntAct/BioGRID) [PMID 32203420]; SH2D4A (IntAct/BioGRID) [PMID 32296183]; SHISA6 (IntAct/BioGRID) [PMID 32296183]; SIX1 (IntAct/BioGRID) [PMID 32296183]; SLC16A1 (IntAct/BioGRID) [PMID 32203420]; SLC16A11 (IntAct) [PMID 28666119].
PLEKHG4 interacts with SLC25A22 (IntAct/BioGRID) [PMID 32203420]; SLC31A1 (BioGRID) [PMID 33961781]; SLIRP (BioGRID) [PMID 32203420]; SMCP (IntAct/BioGRID) [PMID 32296183]; SMG9 (IntAct/BioGRID) [PMID 32296183]; SNAPC4 (BioGRID) [PMID 33961781]; SNRPF (IntAct/BioGRID) [PMID 32203420]; SPTLC1 (BioGRID) [PMID 32203420]; SSB (BioGRID) [PMID 32203420]; SSR4 (IntAct/BioGRID) [PMID 32203420]; SULT1C4 (BioGRID) [PMID 33961781]; TBC1D22B (IntAct/BioGRID) [PMID 32296183]; TBX18 (IntAct/BioGRID) [PMID 32296183]; TECR (IntAct/BioGRID) [PMID 32203420]; TEKT3 (IntAct/BioGRID) [PMID 32296183]; TENT5D (IntAct/BioGRID) [PMID 32296183]; TEX264 (BioGRID) [PMID 26186194]; TFAP2D (IntAct/BioGRID) [PMID 32296183]; TFG (IntAct/BioGRID) [PMID 32296183]; TIMM23 (IntAct/BioGRID) [PMID 32203420]; TMEM263 (IntAct/BioGRID) [PMID 32203420]; TNFRSF19 (IntAct/BioGRID) [PMID 28514442, 33961781]; TRIM55 (IntAct/BioGRID) [PMID 31391242]; TRIM63 (BioGRID) [PMID 31391242]; TSSK3 (IntAct/BioGRID) [PMID 32296183].
PLEKHG4 interacts with TTC23 (IntAct/BioGRID) [PMID 32296183]; TUBB4A (IntAct/BioGRID) [PMID 32203420]; UBE2O (IntAct/BioGRID) [PMID 28514442, 33961781]; UBXN6 (BioGRID) [PMID 33961781]; USP2 (IntAct/BioGRID) [PMID 32296183]; UTP4 (IntAct/BioGRID) [PMID 32203420]; VDAC3 (IntAct/BioGRID) [PMID 32203420]; VPS37C (IntAct/BioGRID) [PMID 32296183]; WFS1 (IntAct) [PMID 32814053]; YME1L1 (IntAct/BioGRID) [PMID 32203420]; ZCCHC10 (BioGRID) [PMID 33961781]; ZCCHC14 (IntAct/BioGRID) [PMID 32296183]; ZNF148 (IntAct/BioGRID) [PMID 32296183]; ZNF252P-AS1 (BioGRID) [PMID 33961781]; ZNF319 (IntAct/BioGRID) [PMID 32296183]; ZNF648 (IntAct/BioGRID) [PMID 32296183].